# septum secundum development (GO:0003285)

Organism: Mus musculus
Source: miEAA, GO Annotations indirect mature

microRNAs (1):
mmu-miR-125b-1-3p
